# Nezelof syndrome

Organism: Mus musculus
Source: Alliance of Genome Resources disease annotations
Evidence codes: IEA electronic annotation

A T cell deficiency that results from the disfunction or underdevelopment of the thymus.

Associated genes (1):
- Foxn1 (forkhead box N1): implicated via orthology, IEA based on FOXN1 (Hsa)

Identifier: DOID:2012
Synonyms: immune defect due to absence of thymus; Nezelof's syndrome; T-cell immunodeficiency with thymic aplasia; thymic aplasia; thymic dysplasia with normal immunoglobulins; TIDTA
Parent terms: is a autosomal recessive disease; is a T cell deficiency
